post-chaperonin tubulin folding pathway (GO:0007023)
Mus musculus, miEAA, GO Annotations indirect mature

microRNAs (1):
mmu-miR-425-5p
